Organism: Rattus norvegicus
Source: Alliance of Genome Resources disease annotations
Evidence codes: IEA electronic annotation

Associated genes (24):
- Aars1 (alanyl-tRNA synthetase 1): implicated via orthology, IEA based on ALA1 (Sce)
- Aars2 (alanyl-tRNA synthetase 2, mitochondrial): implicated via orthology, IEA based on ALA1 (Sce)
- Angptl2 (angiopoietin-like 2): implicated via orthology, IEA based on Angptl2 (Mmu)
- Ccr2 (C-C motif chemokine receptor 2): marker via orthology, IEA based on CCR2 (Hsa)
- Cd36 (CD36 molecule): marker via orthology, IEA based on CD36 (Hsa)
- Cd40 (CD40 molecule): marker via orthology, IEA based on CD40 (Hsa)
- Cd40lg (CD40 ligand): marker via orthology, IEA based on CD40LG (Hsa)
- Cx3cl1 (C-X3-C motif chemokine ligand 1): marker via orthology, IEA based on CX3CL1 (Hsa)
- Fas (Fas cell surface death receptor): marker via orthology, IEA based on FAS (Hsa)
- Hgf (hepatocyte growth factor): marker via orthology, IEA based on HGF (Hsa)
- Ifng (interferon gamma): marker via orthology, IEA based on IFNG (Hsa)
- Il18 (interleukin 18): marker via orthology, IEA based on IL18 (Hsa)
- Il4 (interleukin 4): marker via orthology, IEA based on IL4 (Hsa)
- Mbl2 (mannose binding lectin 2): implicated via orthology, IEA based on MBL2 (Hsa)
- Mmp9 (matrix metallopeptidase 9): marker via orthology, IEA based on MMP9 (Hsa)
- Pms1 (PMS1 homolog 1, mismatch repair system component): implicated via orthology, IEA based on PMS1 (Hsa)
- Robo1 (roundabout guidance receptor 1): marker via orthology, IEA based on ROBO1 (Hsa)
- RT1-Ba (RT1 class II, locus Ba): implicated via orthology, IEA based on HLA-DQA1 (Hsa)
- Slit2 (slit guidance ligand 2): marker via orthology, IEA based on SLIT2 (Hsa)
- Stat4 (signal transducer and activator of transcription 4): implicated via orthology, IEA based on STAT4 (Hsa)
- Thbd (thrombomodulin): marker via orthology, IEA based on THBD (Hsa)
- Tlr2 (toll-like receptor 2): marker via orthology, IEA based on TLR2 (Hsa)
- Tlr4 (toll-like receptor 4): marker via orthology, IEA based on TLR4 (Hsa)
- Tlr9 (toll-like receptor 9): marker via orthology, IEA based on TLR9 (Hsa)

Further genes annotated to more specific terms (20):
RT1-M10-ps4, C3, RT1-CE1, RT1-CE2, RT1-M2, Gstm2, Vdr, RT1-CE16, H2-m10.6l, Havcr2, RT1-S3, RT1-A1, Otulin, RT1-CE11, Gstm1, RT1-CE14, RT1-A2, Tnf, Cfb, Lta

Disease: dermatomyositis
A myositis that results in inflammation located in muscle or located in skin where a skin rash is often seen prior to the onset of muscle weakness. The disease may result from either a viral infection or an autoimmune reaction.
Identifier: DOID:10223
Synonyms: dermatopolymyositis; polymyositis-dermatomyositis; polymyositis with skin involvement
Parent terms: is a polymyositis; is a skin disease; is a connective tissue disease
Child terms with annotated genes: panniculitis (20)
